axon development
Xenopus tropicalis, Gene Ontology annotations

The progression of an axon over time. Covers axonogenesis (de novo generation of an axon) and axon regeneration (regrowth), as well as processes pertaining to the progression of the axon over time (fasciculation and defasciculation).

Identifier: GO:0061564
Parent terms: is a neuron projection development
Child terms with annotated genes: axonogenesis (143); axonal fasciculation (1); axon regeneration (1)
Aspect: biological process
Evidence codes: IBA biological aspect of ancestor; IEA electronic annotation

Genes annotated directly (2):
- l1cam (L1 cell adhesion molecule): acts upstream of or within, IEA
- zpr1 (ZPR1 zinc finger): acts upstream of or within, IEA

Genes annotated directly: involved in, IBA (19):
nefh, olig1, bhlhe23, gpm6b, olig2, neurog2, bhlhe22, neurog3, neurog1, plp1, neurod4, bhlha15, neurod1, olig3, neurod6, olig4, atoh1, neurod2, atoh7

Further genes annotated to more specific terms (144):
actg1, ankrd16, ankrd55, aplp1, aplp2, app, arhgef25, ark2c, boc, bsg, cdk5, cdk5r1, cdk5r2, celsr2, chl1, chn1, cntn1, cntn2, cntn4, cntn5, crtac1, cspg5, ctnna2, cyfip1, cyfip2,
dag1, dcc, dchs2, dclk1, dock7, draxin, dscaml1, efna1, efna2, efna3, efna4, efna5, efnb1, efnb2, efnb3, enah, epha2, epha3, epha4, epha5, epha6, epha7, epha8, ephb1, ephb2,
ephb3, ephb4, evl, foxb1, isl2, kifbp, lama1, lama3, lama5, lamb1, lamb3, lamb4, lamc2, LOC100488704, LOC100494394, LOC100494929, LOC100498128, LOC108645842, map1a, map1b, map1s, mycbp2, myo10.2, myot, neo1,
nexn, nfasc, notch1, notch3, nptn, nptx1, nrcam, nrp1, nrp2, ntn1, ntn4, ntng1, ntng2, pak1, plppr4, plxna4, ptpro, qars1, rac3, robo1, ryk, sdk2, sema3a, sema3b, sema3c,
sema3d, sema3e, sema3f, sema3fl, sema4a, sema4b, sema4c, sema4d, sema5b, sema6a, sema6b, sema6c, sema6d, sema7a, slit1, slit2, slit3, slitrk1, slitrk2, slitrk3, slitrk4, slitrk5, slitrk6, smo, spast,
spg11, sptbn4, ssna1, stk35, tenm1, tenm2, tenm3, tenm4, ulk1, ulk2, unc5a, unc5b, unc5c, unc5d, usp33, vasp, XB22169588, XB5969698, zdhhc17
